Organism: Sus scrofa
Source: Gene Ontology annotations
Aspect: biological process
Evidence codes: IEA electronic annotation; ISS sequence or structural similarity

Genes annotated directly (2):
- LEPROT (leptin receptor overlapping transcript): involved in, IEA
- SOCS2 (suppressor of cytokine signaling 2): involved in, ISS; IEA

GO term: negative regulation of growth hormone receptor signaling pathway
Any process that decreases the rate, frequency or extent of the growth hormone receptor signaling pathway. The growth hormone receptor signaling pathway is the series of molecular signals generated as a consequence of growth hormone receptor binding to its physiological ligand.
Identifier: GO:0060400
Synonyms: negative regulation of growth hormone receptor signalling pathway
Parent terms: is a negative regulation of signal transduction; is a regulation of growth hormone receptor signaling pathway
Regulates: negatively regulates growth hormone receptor signaling pathway
